# GO0072372 primary cilium

Organism: Homo sapiens
Source: miEAA, miRWalk GO mature

microRNAs (15):
hsa-miR-193b-3p, hsa-miR-331-3p, hsa-miR-324-5p, hsa-miR-338-3p, hsa-miR-155-5p, hsa-miR-148b-3p, hsa-miR-125b-5p, hsa-miR-192-5p, hsa-miR-215-5p, hsa-miR-26b-5p, hsa-miR-16-5p, hsa-let-7a-5p, hsa-miR-326, hsa-miR-218-5p, hsa-miR-103a-3p
